Organism: Mus musculus
Source: miEAA, GO Annotations indirect mature

microRNAs (7):
mmu-miR-105 mmu-miR-291b-3p mmu-miR-342-3p mmu-miR-377-3p mmu-miR-3971 mmu-miR-703 mmu-miR-764-5p

microRNA set: transferase activity, transferring alkyl or aryl (other than methyl) groups (GO:0016765)
